# SP9 (Sp9 transcription factor)

Organism: Homo sapiens
Source: ChEA3 tissue library, endocrine glands
Content: genes co-expressed with the factor in samples of this tissue

Co-expressed genes (299):
OR2J4P, AC011406.2, SMPD4P2, PRR30, CICP8, SLC22A14, OR11K2P, NPAP1P6, IL13, TTC39DP, SLC6A19, OR4A16, OR7E105P, RP11-126O22.11, SPACA1, SSU72P6, GAGE12C, GAGE12D, RFPL4AP1, MTND1P20, DNM1P49, SSU72L5, ADORA2BP1, HMX2, RP11-163O19.11,
RP11-219G17.6, UCMA, CALHM3, KRT18P39, CEACAM18, RP11-1060J15.5, AIFM1P1, SRY, CICP23, SSU72L4, OR2M5, AC006509.4, TPT1P11, RP11-716A19.3, POM121L12, RP11-564C4.4, RP11-89B16.2, AC010522.1, RP11-345P4.11, PGAM4P2, NBPF7P, TTTY25P, CTC-360J11.4, PDLIM1P3, RP11-536P16.4,
KIR3DP1, KARS1P1, BCRP6, AK4P5, THUMPD1P1, RP11-216N14.5, CYP2A7P1, OR2M7, CICP11, AP000350.8, FECHP1, RP11-344L13.1, KRT74, TRIM43, TSBP1, UNC93B2, RP11-433P17.1, FO538757.2, AKR1B1P6, GOLGA8EP, AC092159.1, RP11-414H17.2, RP11-536P16.8, KRT17P1, CYP2C59P,
TMEM256P1, POTED, TRBV7-9, CT45A1, FAM90A17, AC009237.10, KRTAP10-3, PRAMEF6, KRTAP10-7, RP11-241F15.5, RP11-90H3.1, PRELID3BP10, RP11-347C12.12, RP11-56P9.10, USP17L22, CTC-523E23.10, HMGN2P30, CTD-3148I10.9, AC007322.3, AC010141.1, RP11-4M23.4, RP11-1378G18.1, KRTAP6-3, SLC32A1, SPATA31E1,
CICP22, CIMAP1D, IGLV3-13, RBPJP6, USP17L16P, RP1-290I10.2, RPL7P25, VSTM2B, RP11-371E8.2, CFAP77, RP13-1056D16.2, TECRP2, KIR2DS4, YPEL5P2, AC069282.6, ZFRP1, RP11-356C4.6, SPACA3, CTD-3236F5.1, RP11-293B20.2, RNF151, PRDM9, RPL23AP4, NUDT19P5, KRT8P40,
H2BW2, IMPDH1P11, PIEZO1P2, RPS24P16, RP11-640N20.8, HTR4, PYDC1, OR1X5P, CUBNP1, MAGEB6B, CTB-96E2.2, MRPS31P1, TUBB8P3, MARK2P15, PURG, S100A7A, MTATP6P30, GOLGA8DP, RP11-281O15.7, CH507-152C13.4, DCAF13P2, KRT18P50, GRPEL2P3, PSMC1P13, ODF4,
ANKRD26P3, TBC1D21, HNRNPH1P2, ELMO2P1, AC006461.2, SLC28A1, RP11-129B9.2, RP11-883G10.1, FAM90A5, BX072566.1, ADAM6, RP11-382J24.2, CAPN14, SHMT1P1, GLDCP1, ABCD1P2, AL133244.1, PLPPR5, RP11-467J12.2, RP11-528A4.3, ABC14-864958H18.2, SLC22A8, KB-1396H2.2, PGLYRP1, CHRNA2,
UROC1, KRT16P1, RPS4XP19, SPATA8, MTCO3P30, MTND2P13, GOLGA2P8, HAPLN4, AKR1C8, BCRP7, PDCD6IPP1, RP11-302F12.2, MYBPHL, RP11-333A23.2, RP11-400K9.2, SEPTIN7P1, RP11-708L7.9, RP11-5N19.3, CICP26, EOMES, XRCC6P4, WFIKKN1, MARCKSL1P1, KCNV2, RP11-674I16.1,
KIR3DL1, RP11-4K3__A.3, RP11-745H7.1, FIG4, TERF1P5, OR2F1, GOT2P2, UOX, RP1-232L24.4, WFDC12, PROX2, THAP12P5, ANKRD53, RP11-440J4.2, PRR23B, PUDPP2, RP11-104C4.2, KRT25, RP1-102E24.9, AC010150.1, RP11-262H14.5, RP11-115A14.1, GPR32P1, KRT18P24, OR8D2,
RP11-667F9.1, RP11-288K12.1, RP11-102M11.1, CTD-3187F8.12, RPS18P9, SUMO1P2, TYW3, LLNLR-276E7.1, CCDC87, RFX8, RPL4P4, LAIR2, RP11-178H8.3, REXO1L6P, SEPHS1P1, FOXD4L5, RABIF, MESP1, TMBIM7P, KISS1R, HSPD1P10, LINC02881, TRIL, MTCYBP14, KB-226F1.5,
USP17L9P, AK6, FAM90A14, DNM1P34, LILRA1, POLG2, TAS1R1, FZD9, CTC-451A6.5, OR6C72P, RPL36AP15, EGR4, FAM90A12, PRPSAP2, DNM1P31, RP11-632K20.6, CPB2, GALR3, CFAP100, RP11-144O23.22, KCTD6, KRTAP10-11, PTMAP3, GFRA3, NPY2R,
CABP1, FOLH1B, GSTA10P, FCGR3B, PDE6H, KRR1P1, ADGRE1, GAPDHP48, EEF1E1-BLOC1S5, NIPSNAP3A, RP11-548K12.1, HPSE2, ZBTB5, RWDD4, PNPLA8, GNAQP1, HRH3, OR2L8, AC064836.3, TSN, SMPD4P1, PHB1P15, FAM201B, EDAR
